ROCK inhibitor-2
Homo sapiens, Probes & Drugs

Targets (6):
- CYP3A4 (cytochrome P450 family 3 subfamily A member 4): biochemical pActivity 7.1
- ROCK2 (Rho associated coiled-coil containing protein kinase 2): biochemical pActivity 9.0; cellular pActivity 8.85
- CYP2D6 (cytochrome P450 family 2 subfamily D member 6 (gene/pseudogene)): biochemical pActivity 5.44
- CYP2C9 (cytochrome P450 family 2 subfamily C member 9): biochemical pActivity 6.19
- ROCK1 (Rho associated coiled-coil containing protein kinase 1): biochemical pActivity 8.38
- PRKG1 (protein kinase cGMP-dependent 1): biochemical pActivity 9.0
